Gene list: 18425577-TableS3b
Species: Homo sapiens
Database: Harmonizome dataset GeneSigDB Published Gene Signatures
Study: PMID:18425577
Link: http://genesigdb.org/genesigdb/signaturedetail.jsp?signatureId=18425577-TableS3b
Set type: PubMedID
Association: gene-PubMedID associations by PubMedID of publication reporting gene signature
Measurement: association by data aggregation

Genes (81):
- SERPINA3 (serpin family A member 3)
- LAMB2 (laminin subunit beta 2)
- C14orf132 (chromosome 14 open reading frame 132)
- DYNC2H1 (dynein cytoplasmic 2 heavy chain 1)
- FAM110B (family with sequence similarity 110 member B)
- BTG2 (BTG anti-proliferation factor 2)
- FOS (Fos proto-oncogene, AP-1 transcription factor subunit)
- APBB2 (amyloid beta precursor protein binding family B member 2)
- ERCC1 (ERCC excision repair 1, endonuclease non-catalytic subunit)
- LZTFL1 (leucine zipper transcription factor like 1)
- PNPLA4 (patatin like domain 4, phospholipase and triacylglycerol lipase)
- MAPT (microtubule associated protein tau)
- KCND3 (potassium voltage-gated channel subfamily D member 3)
- CTDSPL (CTD small phosphatase like)
- PDGFD (platelet derived growth factor D)
- CSAD (cysteine sulfinic acid decarboxylase)
- FAM13B (family with sequence similarity 13 member B)
- PTGER3 (prostaglandin E receptor 3)
- EIF4EBP3 (eukaryotic translation initiation factor 4E binding protein 3)
- SALL2 (spalt like transcription factor 2)
- LEPR (leptin receptor)
- CIRBP (cold inducible RNA binding protein)
- RPL22 (ribosomal protein L22)
- SPATA6 (spermatogenesis associated 6)
- ZNF415 (zinc finger protein 415)
- CX3CR1 (C-X3-C motif chemokine receptor 1)
- NAV3 (neuron navigator 3)
- HPN (hepsin)
- LAMA2 (laminin subunit alpha 2)
- CYBRD1 (cytochrome b reductase 1)
- BDH2 (3-hydroxybutyrate dehydrogenase 2)
- MAOA (monoamine oxidase A)
- ME3 (malic enzyme 3)
- ADGRB2 (adhesion G protein-coupled receptor B2)
- COL16A1 (collagen type XVI alpha 1 chain)
- SCUBE2 (signal peptide, CUB domain and EGF like domain containing 2)
- CLDN5 (claudin 5)
- QDPR (quinoid dihydropteridine reductase)
- MEIS3P2 (Meis homeobox 3 pseudogene 2)
- CAST (calpastatin)
- ZNF177 (zinc finger protein 177)
- DNALI1 (dynein axonemal light intermediate chain 1)
- ZNF135 (zinc finger protein 135)
- ZSCAN26 (zinc finger and SCAN domain containing 26)
- SYBU (syntabulin)
- CRY2 (cryptochrome circadian regulator 2)
- DYNLT3 (dynein light chain Tctex-type 3)
- ABCD3 (ATP binding cassette subfamily D member 3)
- VSTM4 (V-set and transmembrane domain containing 4)
- BTD (biotinidase)
- SNRNP70 (small nuclear ribonucleoprotein U1 subunit 70)
- SGCD (sarcoglycan delta)
- LRRC17 (leucine rich repeat containing 17)
- TGFBR3 (transforming growth factor beta receptor 3)
- FCER1A (Fc epsilon receptor Ia)
- C1QTNF3 (C1q and TNF related 3)
- CFAP69 (cilia and flagella associated protein 69)
- RAI2 (retinoic acid induced 2)
- IL6ST (interleukin 6 cytokine family signal transducer)
- NOVA1 (NOVA alternative splicing regulator 1)
- ZC3H14 (zinc finger CCCH-type containing 14)
- SNX1 (sorting nexin 1)
- LAMP5 (lysosome associated membrane protein 5)
- FGF18 (fibroblast growth factor 18)
- SPARCL1 (SPARC like 1)
- NDUFS4 (NADH:ubiquinone oxidoreductase subunit S4)
- HCFC1R1 (host cell factor C1 regulator 1)
- ZSCAN18 (zinc finger and SCAN domain containing 18)
- MST1 (macrophage stimulating 1)
- CACNA1D (calcium voltage-gated channel subunit alpha1 D)
- ZBTB20 (zinc finger and BTB domain containing 20)
- WDR19 (WD repeat domain 19)
- NME5 (NME/NM23 family member 5)
- KCNE4 (potassium voltage-gated channel subfamily E regulatory subunit 4)
- BTF3 (basic transcription factor 3)
- PGR (progesterone receptor)
- RPS27L (ribosomal protein S27 like)
- ARHGEF15 (Rho guanine nucleotide exchange factor 15)
- EVA1B (eva-1 homolog B)
- TGFB3 (transforming growth factor beta 3)
- TBX3 (T-box transcription factor 3)
